Organism: Homo sapiens
Source: Harmonizome dataset PFOCR Pathway Figure Associations 2023
Set type: pathway

Genes (7):
KLF4, HDAC4, HDAC2, HDAC5, HDAC7, INPP5F, HDAC9

Gene set: PMC2997602__F1
Signaling cascade of class I and IIa HDACs in the development of cardiac hypertrophy (Pathway Figure Optical Character Recognition, )
Study: PMC2997602
Link: https://pfocr.wikipathways.org/figures/PMC2997602__F1.html
